microRNA set: protein desuccinylation (GO:0036048)
Species: Homo sapiens
Database: miEAA, GO Annotations indirect mature

microRNAs (1):
hsa-miR-335-5p
